# CSNK2A1

Organism: Homo sapiens
Source: Harmonizome dataset Hub Proteins Protein-Protein Interactions
Set type: hub protein
Association: protein-hub protein associations from aggregated protein-protein interaction data
Measurement: association by data aggregation

casein kinase 2, alpha 1 polypeptide. Casein kinase II is a serine/threonine protein kinase that phosphorylates acidic proteins such as casein. It is involved in various cellular processes, including cell cycle control, apoptosis, and circadian rhythm. The kinase exists as a tetramer and is composed of an alpha, an alpha-prime, and two beta subunits. The alpha subunits contain the catalytic activity while the beta subunits undergo autophosphorylation. The protein encoded by this gene represents the alpha subunit. While this gene is found on chromosome 20, a related transcribed pseudogene is found on chromosome 11. Three transcript variants encoding two different proteins have been found for this gene. [provided by RefSeq, Jul 2014] (NCBI Entrez Gene Database, 1457)

Genes (559):
ABCA1, ABCF1, ACACA, ACAT2, ACE, ACIN1, ADRB2, AFDN, AFTPH, AHCYL1, AIP, AKAP12, AKT1, AMPH, ANAPC1, ANAPC4, ANAPC5, ANP32A, ANP32B, AP3D1, APC, APEX1, APOE, APP, AQP4,
ARHGAP21, ARHGAP35, ARID3A, ARID4A, ARNT, ARR3, ARRB1, ARRB2, ASCL1, ASIC3, ATAD2, ATF1, ATF2, ATL1, ATN1, ATRX, ATXN3, AVEN, BAD, BAZ1B, BCAM, BCLAF1, BCR, BDP1, BID,
BIK, BIRC5, BMAL1, BRCA1, BRD3, BRF1, BSN, BTAF1, C1R, C3, C9orf78, CACNA1A, CALM1, CANX, CAPZA1, CARD9, CASP2, CASP9, CASQ2, CAV1, CAV2, CAV3, CBX1, CBX5, CCNH,
CCR5, CD5, CD74, CDC16, CDC25B, CDC25C, CDC27, CDC34, CDC37, CDC42EP3, CDCA7, CDH1, CDH10, CDK1, CDK11A, CDK2, CDKN1A, CDKN1B, CEP41, CFDP1, CFTR, CHD3, CHD4, CHEK1, CHRAC1,
CHRM2, CLASP2, CLASRP, CLIP1, CLN3, CLNS1A, CLTB, CLUH, CNOT12, COL17A1, CPSF1, CPSF2, CREB1, CREBBP, CREM, CRYBA1, CSNK2A1, CSNK2A2, CSNK2B, CTDP1, CTNNA1, CTNNA2, CTNNA3, CTNNB1, CUX1,
CUX2, CXCL8, DAXX, DCLK1, DCTN2, DDIT3, DDX21, DDX24, DDX41, DDX42, DKC1, DLG1, DLGAP1, DLGAP2, DMBT1, DMD, DMTN, DNM1L, DPF2, DVL1, DVL2, DVL3, EEF1B2, EEF1D, EGFR,
EGR1, EHD2, EIF2B5, EIF2S2, EIF3B, EIF3F, EIF3H, EIF4B, EIF4EBP1, EIF5, EIF5B, EME1, EPB41L1, EPB41L2, EPB41L3, EPN2, ERCC3, ERH, ESPL1, ESR1, EXOSC9, F11R, F5, FAF1, FANCD2,
FGA, FGF1, FGF2, FGR, FIBP, FKBP3, FKBP4, FLG, FMR1, FNBP4, FOS, FOSB, FPR1, FTH1, FURIN, FYN, G3BP1, GABRR1, GABRR2, GADD45GIP1, GAL, GAP43, GCFC2, GCH1, GDNF,
GEMIN5, GGA1, GIT1, GMFB, GMNN, GPI, GSK3B, GTF2A1, GTF2A1L, GTF2F1, GTF2F2, GTF3C1, GYS1, HACD3, HAND1, HCLS1, HDAC1, HDAC2, HDAC3, HES6, HHEX, HIF1A, HIRIP3, HMGA1, HMGA2,
HMGN1, HMOX2, HNRNPA1, HNRNPA2B1, HNRNPC, HNRNPK, HOXB6, HOXB7, HSF1, HSP90AA1, HSP90AB1, HSP90B1, HSPB8, HSPH1, HTATSF1, HTRA2, HUWE1, IFI16, IGF2R, IGFBP1, IGFBP3, IGSF9B, IKZF1, IL16, ILF3,
INSR, IP6K2, IRF1, IRF2, IRF2BPL, IRF3, IRS1, ITCH, ITIH2, ITSN1, JUN, KANK2, KCND2, KDM1A, KDM2B, KIF1C, KIF2A, KIF5C, KIR3DL1, KLF1, KSR1, L1CAM, LEF1, LEMD3, LGALS3,
LIG1, LPXN, LRRC7, LUZP1, LYN, M6PR, MACF1, MAF1, MAP1A, MAP1B, MAP1LC3A, MAP1S, MAP2K1, MAPK1, MAPK14, MAPK6, MAPK9, MARCKS, MARCKSL1, MAX, MAZ, MCM2, MCM3, MCRS1, MDC1,
MDM2, MEF2A, MEF2C, MFAP1, MGMT, MGP, MLLT1, MME, MRE11, MS4A1, MSH6, MYB, MYBL1, MYBL2, MYC, MYCN, MYF5, MYH10, MYH2, MYH9, MYL12B, MYO18A, NAF1, NAP1L4, NCAPH,
NCF1, NCOR2, NEFL, NEK3, NF2, NFATC1, NFKB1, NFKBIA, NFKBIB, NFRKB, NKX2-5, NME1, NOL3, NOLC1, NPM1, NR1H3, NR3C1, NUCLEOLIN, OAZ2, OCLN, ODC1, OGA, OGT, OSBP, OSR1,
PACS1, PAFAH1B1, PAK1, PAM, PARD6A, PARG, PAX3, PCM1, PDAP1, PDCD5, PDCL, PDCL3, PDIA6, PDX1, PEA15, PER2, PGR, PGRMC1, PHF10, PIAS1, PIGR, PIK3R1, PIN1, PIN4, PIP4K2A,
PKD2, PLD1, PLEKHO1, PML, PNISR, PPAN, PPARG, PPBP, PPM1A, PPP1R1B, PPP1R2, PPP1R3A, PPP1R8, PPP2CA, PPP6R3, PRICKLE2, PRKAR2A, PRKCE, PRKCZ, PRNP, PRP4K, PRPF3, PRPF40A, PSEN2, PSIP1,
PSMA3, PSMA4, PTEN, PTGES3, PTPA, PTPN1, PTPRC, PURB, PWP1, RAD1, RAD50, RAD9A, RANBP2, RANGAP1, RBM8A, RELA, REXO1, RFC1, RGS19, RIGI, RNF111, RNF2, RNF20, RNF7, RNMT,
RNPS1, ROCK2, RPA2, RPL22L1, RPL5, RPLP0, RPLP2, RPS5, RPS6KA4, RPS6KA5, RPS6KB1, RRAD, RRN3, RTN1, RTN2, SAT1, SCAF11, SERPINF1, SETD2, SETDB1, SF3A1, SF3B2, SFN, SHANK2, SHOX,
SIN3A, SIRT1, SIT1, SLBP, SLC18A2, SLC3A2, SLC4A1AP, SLC9A5, SLITRK1, SLK, SMARCA2, SMARCA4, SMARCAD1, SMC3, SMC4, SMN1, SNAI1, SNCA, SNN, SNRNP200, SP1, SP3, SPI1, SPIB, SPP1,
SPTAN1, SPTBN1, SREK1, SRF, SRPK1, SRRM1, SRRM2, SSB, SSRP1, STAMBP, STARD10, STAT1, STC2, STIP1, STMN1, STN1, STX1A, SUB1, SUDS3, SUPT5H, SUZ12, SV2A, TAF1, TAF1D, TAF3,
TAF7, TARDBP, TBC1D2, TCF4, TCF7L2, TCOF1, TELO2, TFPI, TGS1, TH, THOC2, THRA, THRAP3, TJP2, TLE1, TLE3, TMEM200A, TMPO, TOP1, TOP2A, TOP2B, TP53, TP53BP1, TRA2A, TRIM16,
TSPY1, TWIST1, TXN, TYMS, U2AF2, UBA1, UBA2, UBE2R2, UBTF, UBXN7, USP7, UTP18, VAMP4, VDR, VHL, VIPAS39, VPS72, VTN, WAPL, WAS, WASF2, WDR48, WEE1, WWOX, XK,
XKRY, XRCC1, XRCC4, XRCC6, XRN2, YWHAB, YWHAQ, ZHX1, ZNF574

Link: http://www.ncbi.nlm.nih.gov/gene/1457
